Organism: Caenorhabditis elegans
Source: Alliance of Genome Resources curated wild-type expression

Genes expressed here (1):
- elt-1 (GATA-type domain-containing protein;Transcription factor elt-1): (L2 larva Ce, RNA in situ) PMID:29108019

Structure: V2R.a
Anterior daughter cell of V2R, fuses into postembryonic large hypodermal syncytium hyp7.
Identifier: WBbt:0004586
Parent terms: is a hyp7 precursor cell
